Organism: Homo sapiens
Source: ChEA3 tissue library, muscle
Content: genes co-expressed with the factor in samples of this tissue

Co-expressed genes (300):
NCSTN, MARVELD1, EFEMP2, ZC3H7B, ARSA, SYDE1, DAP, GNA12, RUSF1, WIZ, GNAI2, CHST14, TMEM214, SLC39A13, TPD52L2, PTMS, SHKBP1, PLXNB2, PRKCSH, TMED9, TRAF7, SDF4, NCDN, BAX, SH3GL1,
UBE2Z, CYB5R3, GNB1, TRAPPC14, NRSN2, NRBP2, SLC38A10, SCAMP2, SLC75A1, TBC1D9B, SLC39A7, KDELR1, CLSTN1, ARHGDIA, GRN, TFE3, RAB5C, OTUD5, SCAMP4, HPS1, BMP1, ZDHHC8, POFUT2, ZYX, CD99,
NDOR1, B3GAT3, PIAS3, LMF2, ARHGAP23, PIGT, MGAT4B, GBA1, HM13, ZNF513, GANAB, PCGF2, GALNS, CD151, AP2M1, SLC35H1, PRAF2, SLC35B2, NSMF, CHPF2, NADK, YIPF3, STING1, CANT1, RIC8A,
MBTPS1, TRIP6, TGFB1I1, STK36, SIGMAR1, GPR107, GNB2, GAS2L1, ARF3, PCNX3, NDST1, TMEM198, MINK1, HCN3, NAGLU, CERCAM, MAN2B1, LDOC1, APMAP, MAGED1, CHID1, CDC42EP1, PLXNA3, MGAT1, PLOD3,
CEP170B, GRINA, RAB35, MAN2B2, SLC35C1, LAMP1, TSNAXIP1, SEC61A1, SGSH, CHPF, PIK3R2, ATG13, MYD88, TGOLN2, SLC38A12, ARHGAP1, MAN1B1, DDOST, DEGS1, CD81, ATXN7L3, RP11-989E6.13, FKBP1A, MTHFD1L, PGAP6,
SHISA5, TMEM184B, CORO1B, PLBD2, APP, CERS2, USB1, NAT9, GPR137, RHOC, ARHGEF17, CTC-281F24.5, AP2A1, LRP10, SIRPA, TTYH3, SLC4A2, C11orf24, MYO1C, HGSNAT, IKBKG, YKT6, CSK, PNMA1, TPP1,
APH1A, ATP13A1, TM9SF4, KIF3C, PLXNB1, IDUA, GDI1, ATP6AP2, CTIF, RING1, CD276, NLGN2, PMM1, CFL1, HDAC7, GMPPA, RP11-1166P10.1, TOR1A, MSTO1, PDIA3, TAX1BP3, KLF16, SHC1, SLC10A3, SSH3,
TRIM26, CNOT12, TNPO2, SELENON, PRXL2B, ZMIZ2, DPM2, POFUT1, APOBEC3C, TUBG2, TMEM256-PLSCR3, RHBDD2, PI4K2A, ABL1, PPP1R18, ACTN4, CAPN1, GFUS, CNPY3, HMG20B, ELOVL1, EXOC7, AKT1, RRAS, RAB13,
RBCK1, EHD2, ASIC1, SNX17, TATDN2, CDIPT, ANKS6, DBN1, PEA15, MAPK7, PCED1A, CLBA1, MEN1, RAB34, TRAPPC1, P3H3, PPP1R12C, TADA3, ECE1, CLIP3, SLC1A5, RNPEP, KIRREL1, ABHD12, DENND6B,
LOXL1, ABC13-48559800H2.1, SEPTIN8, DXO, RTL5, PIEZO1, CDR2L, INF2, CNP, SLC9A1, NAGK, BACE1, PARVA, SAMD4B, SNAPC2, FBXL6, NAT14, VPS26B, DCTD, BCL2L2, G6PD, CLPTM1L, SCARF2, APLP2, C17orf100,
PABPC1L, CAPNS1, IMPDH1, GLB1, STAT6, BET1L, SUPT5H, IP6K1, XXYLT1, KLHL17, LZTR1, TMEM115, RBM15B, ITPA, PFN1, ARPC4, SLC35A2, TMEM127, RHBDF1, TAGLN2, CHTF8, PITPNA, RAB11FIP5, ERP29, RNF26,
VAT1, PIP5K1C, ARHGEF1, PLOD1, KDELR2, P4HB, PGLS, IGSF8, ECM1, COLGALT1, POLR2A, PRMT2, U2AF2, CNN2, UBE2Q1, KIFC2, EMP3, PTPRA, MRC2, LASP1, TMEM248, MAPK3, PCYOX1L, CYBC1, MSTO2P

Transcription factor: ATF6B (activating transcription factor 6 beta)
